GO term: attachment of GPI anchor to protein
Species: Caenorhabditis elegans
Database: Gene Ontology annotations
Description: A transamidation reaction that results in the cleavage of the polypeptide chain and the concomitant transfer of the GPI anchor to the newly formed carboxy-terminal amino acid of the anchored protein. The cleaved C-terminal contains the C-terminal GPI signal sequence of the newly synthesized polypeptide chain.
Identifier: GO:0016255
Parent terms: is a protein maturation; part of GPI anchored protein biosynthesis
Aspect: biological process
Evidence codes: IBA biological aspect of ancestor; IEA electronic annotation

Genes annotated directly (1):
- gpaa-1 (Chitin synthase;GPI transamidase component GAA1;GlycosylPhosphatidylinositol Anchor Attachment 1 homolog): involved in, IBA

Genes annotated directly: involved in, IEA; IBA (4):
- pigt-1 (Phosphatidylinositol glycan, class T)
- pigk-1 (Putative GPI-anchor transamidase)
- pigu-1 (GPI transamidase component GAB1)
- pigs-1 (GPI transamidase component PIG-S)
